Curated Gene Ontology annotations of one organism
Evidence codes: ISS sequence or structural similarity

mitochondrial inner membrane (cellular component, GO:0005743)
- MT-CO2 (Cytochrome c oxidase subunit 2): located in, ISS
- MT-CYB (Cytochrome b): located in, ISS
- MT-CO1 (Cytochrome c oxidase subunit 1): located in, ISS

respiratory chain complex IV (cellular component, GO:0045277)
- MT-CO2: part of, ISS
- MT-CO1: part of, ISS

cytochrome-c oxidase activity (molecular function, GO:0004129)
- MT-CO2: enables, ISS
- MT-CO1: enables, ISS

Organism: Tinamus major
